# Stomach_Yu04_17genes

Organism: Homo sapiens
Source: GeneSigDB
Tissue: Stomach
Study organism: Human
Platform: affy_U133A
Source paper: PMID 15832406, Table61

Table 6 Comparison between molecular functions of 17 genes in T  P and C gastric cancer (T)  pericancerous epithelium (P) and normal tissue of gastric mucosa ( C ); Signal Log Ratio [SLR]

Genes (13):
ADH1B, PLN, MYH11, DPT, ADIRF, AC073995.2, DAZ4, OGN, LEPR, CHIA, SORBS1, KCNJ16, AKR1D1
